Organism: Rattus norvegicus
Source: Rat Genome Database disease ontology annotations
Evidence codes: ISO sequence orthology

Genes annotated directly (1):
- Diablo (diablo, IAP-binding mitochondrial protein): ISO from OMIM; ISO from ClinVar PMID:21722859

Disease: autosomal dominant nonsyndromic deafness 64
An autosomal dominant nonsyndromic deafness that has material basis in mutation in the DIABLO gene on chromosome 12q24.
Identifier: DOID:0110585
Synonyms: autosomal dominant deafness 64; autosomal dominant nonsyndromic hearing loss 64; DFNA64
Parent terms: is a autosomal dominant nonsyndromic deafness
